# spermatogenic failure 71

Organism: Xenopus tropicalis
Source: Alliance of Genome Resources disease annotations
Evidence codes: IEA electronic annotation

A spermatogenic failure characterized by nonobstructive azoospermia that has material basis in homozygous mutation in the ZSWIM7 gene on chromosome 17p12.

Associated genes (1):
- zswim7 (zinc finger, SWIM-type containing 7): implicated via orthology, IEA based on ZSWIM7 (Hsa)

Identifier: DOID:0070570
Synonyms: SPGF71
Parent terms: is a autosomal recessive disease; is a spermatogenic failure
